Organism: Mus musculus
Source: miEAA, GO Annotations indirect mature

microRNAs (1):
- mmu-miR-1912-3p

microRNA set: positive regulation of lipid transport (GO:0032370)
